# PCMTD2

Organism: Homo sapiens
Source: miEAA, miRTarBase mature

microRNAs (25):
hsa-miR-142-3p hsa-miR-23b-3p hsa-miR-30a-5p hsa-miR-30b-5p hsa-miR-30c-5p hsa-miR-30d-5p hsa-miR-30e-5p hsa-miR-365a-3p hsa-miR-365b-3p hsa-miR-4457 hsa-miR-5094 hsa-miR-515-5p hsa-miR-519d-5p hsa-miR-519e-5p hsa-miR-548ac hsa-miR-548as-3p hsa-miR-548bb-3p hsa-miR-548d-3p hsa-miR-548h-3p hsa-miR-548z hsa-miR-5695 hsa-miR-6505-5p hsa-miR-6506-3p hsa-miR-9-5p hsa-miR-935
